Transcription factor: Six2 (sine oculis-related homeobox 2) (part 2 of 3)
Species: Mus musculus
Database: TFLink, small- and large-scale evidence

Targets, continued:
Gipc3, Tgm5, Rassf2, Bbs2, Ikzf2, Cd44, Zfp408, Pamr1, Rab40c, Kcne2, Gm4894, Spaca3, Kptn, Intu, Trappc8, Agpat1, Gtf2b, Disc1, Dgcr6, Vps33b, Scn7a, Tspan8, Gm10778, Slc26a2, Zfp354b,
Actn2, Kcna7, Khdc4, Cartpt, Rab44, Ndrg1, Usf1, Ap4e1, Dennd10, Prnp, Frmd6, Cox6c, Eps15, Kcnj2, Sprtn, Ddx43, Erbb3, Clip2, Trappc3l, Erg28, Reep1, Ezr, Cavin4, Poldip3, Dnah6,
Dll4, Cd274, Cldn9, Bmf, Rhof, Tbc1d23, Nfix, Ptk7, Snrpe, Ica1, Sardh, Pex13, Rrp15, Rchy1, Ppm1m, Rnf150, Sack1f, Ifnlr1, Spaca1, Etnppl, Prxl2c, Paip2, Copg2, Rad54l, Nog,
Gltp, Mrm2, Bmpr1b, Zfand3, Prkn, Itga2b, Dctn4, En1, Mlec, Ifit1bl2, Efnb3, Rictor, Hsd17b4, Kdm6a, Stk32c, Phf5a, Dhfr, Sdf2, Nfyc, A730061H03Rik, Khsrp, Trim27, Ap4b1, Eif4g1, Ranbp10,
Coa3, Parp4, Gucd1, Ing4, Yy1, Rnf25, Usp46, Zfp451, Hspg2, Clptm1l, Hibch, Agfg2, Mgat4b, Fgf10, Tomm40, Pno1, Tpbg, Insig1, Capn2, Pik3c2a, Ube2s, Cltc, Acot4, Krtcap2, Mrgpre,
Abcc10, Mrps35, Amotl2, Psma5, Zcchc7, Vax2, Eif3g, D8Ertd738e, Hsdl1, Dbnl, Nob1, Camk2n1, Trim62, Hint2, Nrg4, Gabpb2, Timcc, Arid1a, Agtrap, Krt86, Spata20, Atp5mc2, Klf3, Gpr63, Emc1,
Efcab12, Sall2, Dnmt1, Nufip2, Cracd, Xkrx, Fam76a, Tas2r41, Hal, Bicd1, Sh2b1, Tceal9, Eid1, Myom2, Znrf1, Rasgrp4, Spred2, Prr5l, Spef1l, Lrrc3b, H2ac22, Vwa3b, Phip, Vps50, Serhl,
Pigq, Ghdc, Swsap1, Shisal2b, Rab35, Mettl22, Gimap4, Zbtb5, Sephs2, Inpp5e, Ric1, Lrrc56, Ccdc88a, Asb15, Bbs12, Arhgef38, Haus2, Slc22a20, Polr2l, Polr3a, Onecut2, Acsl6, Bcas3, Ankrd13a, Pxk,
Ccdc184, Grhl2, Apobec1, Nsun3, Tnks, B9d2, Heatr1, Trim30b, Exoc2, Myf6, Abcc3, Igsf3, Frrs1l, Oas2, Tal1, Rgcc, Dcun1d4, Gm28308, Mkx, Ufd1, Arid1b, Il13ra1, Svbp, Elob, Ctsk,
Rtkn2, Dapl1, Ptbp1, Tmem123, Cndp2, Ryr3, Cryga, Sh3tc2, H1f3, Tank, Gm6658, Map10, Bcl2l12, Col13a1, Zfp354c, Hmces, Klf2, Tmem242, Nbdy, Ppara, Khdrbs3, Vwa1, Nphs1, Hrc, Tmem236,
Grik4, Tmem205, Slc12a6, Eif3c, Igsf6, Homer2, Traj59, Kctd9, Npepl1, Srcin1, Kmt2a, Hnrnpr, Aimp1, Fgf23, Sox8, Cbx1, Gpalpp1, Trim69, Igsf11, Cherp, Cit, Crybb2, Fbxo45, Dmwd, Iqsec1,
Tnpo1, Garem1, Secisbp2, Palb2, Itgb4, Ibtk, Pla2g6, Rbm8a, Shcbp1l, Ccna2, Slc4a1ap, Pex26, Hnrnpa1, C2cd3, Cdr2, Enkur, Mpzl3, Fzd4, Sumo1, Fam185a, Plgrkt, Mettl5, Rrm2, Fzd2, Ppp1r37,
Slc30a9, Smim12, Cadm2, Nars2, Cyp4f17, Crkl, Arhgef12, Acp5, Mafk, Tnfsf9, Fggy, Tma7, Vwc2, Ccdc24, Mapk11, Vegfa, Golga2, Aip, Zfp521, Sox5, Grwd1, Skp2, Dut, Dffb, Plch2,
Ttyh3, Clpb, Mrpl53, Fosl1, Etv4, Tmem184b, Sema3g, Kif6, Dennd5a, Tmem108, Cct8, Pik3cd, Katnbl1, Pacrg, Ndufaf7, D3Ertd751e, Ercc3, Pdcd7, Hes2, Maml1, Mc4r, Ptgr2, Vdac3, Cep152, Mysm1,
Srbd1, Qtgal, Stpg1, Rangrf, Usp12, Pde8a, Arhgef10l, Vax1, Cfap251, Mtmr6, Prkab1, Hspb2, Rspo3, Agbl4, Actr6, Dctd, Spast, Asb13, Nr4a3, Aebp2, Nf2, Lrrn3, Celsr1, Paics, Dpp4,
Ppp1r12b, Tars3, Ankrd23, Zfand5, Trim45, Arnt, Carns1, Ankef1, Trp53i13, Cebpd, Crygn, Scml2, Zfp369, Abhd16a, Wdr91, Rfc4, Ss18l2, Tfrc, Vti1a, Epdr1, Dmap1, Dcdc2a, Gtpbp3, Anapc7, Tnrc6a,
Mocs1, Gtf2a2, Zfp688, Zfp763, Ube2e2, Usp2, Macrod1, Fcgr4, Slc17a4, Arpc4, Abcf3, Alg13, Mmp9, Alg3, Usp48, Mid1, Nt5c2, Mars1, Gli2, Aacs, Ctxn3, Morn1, Eif2b1, C1galt1, Mettl9,
Spin4, Creb3l2, Sugp2, Zkscan4, Ccdc22, Pcnp, Diaph3, Rab9, Hpse, Sec14l1, Abcd3, Arl5b, 4833439L19Rik, Mzt1, Crip2, Foxc1, Evi2b, Maneal, Cops8, Twf2, Lipt1, Trmt6, Zfp760, Fam117a, Vwc2l,
Ep400, Lrtm2, Zfp593, Pus10, Zfp945, Strap, Cdkn2aip, Ankrd9, Zc3h12d, Gmnn, Slc35a1, Cmklr1, Zbtb20, Fbxw17, Zc2hc1a, Pnrc2, Mcrs1, Lclat1, Nxn, Svip, Heph, Gpx2, Fgfr2, Ahnak2, Cd200,
Pcdh17, Rpl22, Rpl5, Eif3k, Tgfb2, Mycn, Lyrm9, Lats1, Smarca5, Ifngr2, Tgfbr3, Coq8b, Brd2, Zscan20, Rpia, Prelid3a, Aars1, Znhit2, Wdr3, Ric3, Tigd3, Zfp106, Cdkn2c, Ryr2, Stk11ip,
Snx11, Atp5me, Anapc16, Coa8, Rnf34, Zfp667, Tmem208, 2700049A03Rik, Marchf8, Myc, Akap5, Gpr161, Vdac1, Sesn1, Uqcc1, Tm2d1, Pm20d2, Pex11g, Yipf3, Mterf4, Foxn3, Maskbp3, Clec18a, Styx, Ythdf2,
Palm, Atxn3, Herc6, Scrt1, Klhl28, Arhgap28, Mllt10, Klf4, Tsfm, Tram1, Evl, Mtch1, Fbxl4, Kcng3, Galnt7, Hars2, Lin52, Ccdc9b, Ablim1, Pi4kb, Necab1, Rsph1, Smtnl1, Uri1, Taf15,
Smc1b, Sdc3, Kifc5b, Dgkz, Plekhm3, Hmbox1, Adra1a, Rhot1, Atp9a, Prcd, Tcta, Mospd3, Slc35e1, Gm17402, Zfp456, Setx, Tyw5, Cox8a, Fam217b, Tirap, Arhgef10, Pcsk6, Smagp, B3glct, Csnk2a1,
Syn3, Dusp6, Prkag1, Ivns1abp, Cpsf3, Wdr6, Phf2, Rbm22, Fem1c, Aunip, Srek1ip1, B3galt9, Bpnt1, Grb10, Banp, Gpank1, Mrpl34, Trmt1, Mta2, Zfp607b, Cideb, Kcnrg, Ssr3, Edil3, Gldc,
Zfp346, Serbp1, Ppp1r13l, Pih1d1, Brca2, Ccdc97, Tmem231, Rbmx2, Acot9, Dennd2c, Sema4c, Atg2a, Ggcx, Alad, Celf6, Rnf13, Ndufs2, Wbp11, Irgq, Ube3d, Brwd1, Nfs1, Gm10715, Itgb3bp, Cox18,
Rexo4, Tmem200a, Sft2d2, Sp3, Zfp326, 4930519G04Rik, Cast, Tada3, Pla2g4b, Cars1, Dmrt3, Slc25a38, Stx18, Slc15a4, Tmcc3, Fkbp8, Rab29, Dhcr7, Rpusd1, Camta1, Tpo, Tcf7l2, Tet1, Cabp2, Kbtbd3,
Nsd3, Ccpg1, Cd47, Trappc2b, Dnajc18, Kctd1, Cystm1, Nfasc, Cxcl16, 1810010H24Rik, Cdc20b, Jpt1, Epn3, Bzw2, Gm20403, Pomt1, Rnf26, Ttll8, Alkbh4, Gemin5, Rbpjl, Zfp658, Slc25a28, Dhrs7, Cdk5,
Vps39, Ca12, Dcn, Gtf2f2, Tcp11l2, Cnbd2, Csnk1d, Ndc1, Rere, Eif4e, C1qbp, Slc16a4, Med6, Smarcc1, Hoxd4, Zswim9, Zc3h15, Akt2, Ndufs4, Zbtb17, Caly, Pak1ip1, Pmel, Gpatch4, Eapp,
Myog, Slc25a39, Adam10, Cdk5rap1, Rprd2, Mapk4, Atoh8, Paqr8, Rigi, Prkcsh, Cipc, Neurl4, Rasgef1b, Deaf1, Igf2bp1, Nes, Cdh10, Nudt1, Mrpl11, Cfap54, Nova1, Shisa7, Lrfn4, Abca12, Commd4,
Tmem59, Ube2l3, Dclre1b, Vdr, Rcor1, Msi1, Grb14, Uba1, Sfswap, Trip12, Timm8b, Ubr4, Zfp949, Rag2, Elmo2, Cks2, Gata3un, Prn, Krcc1, Cenatac, Fibin, Furin, Ube2c, Slc25a5, Zswim4,
Lix1l, B4galt4, Slc2a9, Gm37988, Inpp5a, Scn8a, Srp14, Alcam, Hip1r, Rps14, Trim39, Zhx2, Sccpdh, Gjb3, Taf6l, Apool, Lpgat1, Igkv8-18, Cds1, Sphk2, Rnf121, Dph5, Wdr35, Utp3, Zmiz1,
Gm11214, Tada2b, Pcna, Hibadh, Myh10, Suv39h2, Ackr3, Eif3b, Brd3, Gpr174, Slc22a2, Tomm70a, Msc, Ntrk1, Vps37a, Rabl2, Gm973, Set, Ap3m2, Hoxd3, Sbno1, Ntng1, Ly6g2, D6Ertd527e, Ddhd2,
Nkain4, Snx8, Cnpy4, Zfp61, Osbpl3, Ehd3, Katnb1, Snx32, Dus4l, Srgap1, Mzt2, Rfk, Mettl6, Trappc13, Sdhc, Mutyh, Mfsd2b, Eid2b, Yeats2, Casd1, Zfp668, Siva1, Chd2, Egflam, Tmem41b,
Deup1, Myb, Gna11, Kat5, Ism2, Gria1, Chd1, Sf3b6, Acadl, Erlin2, Mybbp1a, Cmc2, Pfkfb2, Lrrc51, Creg1, Chst15, Stk32b, Dmxl1, Pcnx4, Erp44, Zbtb2, Zfp825, Lamtor5, Nlrp6, Prr15l,
Spcs3, Zfp740, Pigf, Kif22, Pkdcc, Htr3a, Snip1, Il10rb, Mdh2, Smc3, Arfgap2, Irak3, Osbp, Pcp4, Kdm2b, Zfp513, Fnip2, Stk32a, Sipa1l1, Pfkfb1, Galr3, C2cd2l, Acvr1c, Ang, Palm3,
Mettl21a, Ap3s2, Tspan14, Ston2, Sh3kbp1, Sfn, Slc1a5, Ino80c, Ap3d1, Cdyl, Spry2, Stab1, Nxf1, Ggta1, Brf2, Spdye4c, Ercc2, Kifc1, Dzank1, Hoxa3, Rnf10, Fgf6, Sgce, Ndrg2, Fa2h,
Rab11fip2, Hsf4, Smim8, Smim11, Catsperg1, Cpeb1, Rbks, Atp6v1h, Dynlrb1, Mamdc4, Bop1, Faap20, Ribc2, Oxnad1, Prpf38a, Tbc1d8b, Arid3b, Fam3d, Stag3, Cdk18, Mgat5, Aaas, Egfl7, Sh3bp2, Unc5d,
Htr5a, Fgf15, Zfp788, Mrps5, Dynll1, Abhd14a, Polr3gl, Cope, Rasl10b, Ostc, Cabin1, Gprin3, Ctxn1, Hexim2, Lrrc27, Taf1b, Tial1, Shcbp1, Atg16l2, Rnf122, Armc7, Tmtc3, Eaf2, Mx2, Serp1,
Sh3bp5, Lrrtm3, Cox14, Ago2, Rab34, Igfbp5, Them6, Hdgf, Coro2b, Chst2, B230217C12Rik, Mtap, Eno3, Cenpc1, Hist1h2ap, Mvk, Rnf141, Rbpms2, Tanc2, Cuedc1, Homer3, Ptgir, C1d, Hook1, Cat,
Tmem167, B3gat1, Dusp12, Med25, Usp31, Gm49342, Cyp51, Prrg2, Tmem150a, Ccar1, Trav23, Dcaf5, Ifitm2, Prpf3, Mrpl24, Pdhb, Tgs1, Midn, Rpp14, Rbp1, Csnk1g1, Mrpl39, Timm23, Nos1ap, Hyal2,
Atrx, Clmp, Rcan1, Islr, Naaa, Ninl, Zxdc, Ppargc1b, Cfap44, Ccdc28a, Csrnp1, Pde4dip, Zbtb45, Ttc1, Batf, Ampd3, Zfp738, Negr1, Fuca1, Pnrc1, Spta1, Ostm1, Tmem235, Sycp2l, Hnrnpa0,
Trgv1, Dact1, Usp11, Grk6, Elp3, Zfp954, D2hgdh, Eef1d, Mkln1, Cfap77, Taf4, Pinx1, Dph7, Zmynd11, Gnpda1, Mpzl1, Cdc20, Or2r11, Atp1b2, Ppp2r3a, Ptn, Tent2, Trpv2, Phkb, Snx10,
Tmem147, Etl4, Ciao3, Wdr18, Cd46, Asxl1, Mxd4, Exoc5, Gcgr, Neil1, Ddit4l, Fdxr, Ints5, Pdlim7, Mavs, Zfand4, Vsig10, Slc5a11, Dcst1, Flrt3, Rps28, Dpysl4, Rps6kl1, Tha1, Rps26,
Lyrm2, Hspa1l, Cdc37, Rassf4, Lrp1b, Tox, Ccdc8, Wwc2, Rtp2, Tbc1d24, Pank3, Ptpa, Ergic2, Cryz, Enpp5, Zfp157, Ccdc192, Sec24c, Grsf1, Tgfbr3l, Kdsr, Mtfr1, Mcm6, Btbd1, Brd1,
Sptbn4, Esrrg, Bdp1, Aimp2, Cacna1b, Prrg1, Znrf2, Arhgap19, Zbtb12, Trim12c, Pax2, Cyrib, Pclo, Slc25a19, Rfc5, Trp53, Lemd2, Ccn3, Gm20696, Lrrc75a, Washc5, Slc13a4, Hcfc2, Ankrd13b, Tssk6,
Slc39a9, Minar1, Gnaz, Col26a1, Rab2b, Xtbd1, Polr2m, Nsmce4a, Ppp1r11, Ajap1, Prkca, Zfp90, Isl1, Eif2s1, Gcn1, Rpl28, Cox5b, Fgr, Polr2d, Rbm39, Ssbp1, Invs, Pcyox1, Acaa2, Dph1,
Ttc36, Stx12, Smarcd3, Synj2, Gabra5, Retsat, Puf60, Zw10, Gm28043, Kifc3, Cox7c, Hhip, Lamb1, Sox9, Npy1r, Nmnat1, Chchd2l2, Pafah2, Wnt3, Cntln, Josd1, Piezo2, Il16, Megf6, Ap5z1,
Zscan26, Cers3, Celf5, Setd1b, Dusp1, Ergic3, Rassf9, Ildr2, Coq4, Smu1, Klhdc8a, Sf3a1, Zdhhc24, Xpo7, Ccnt1, Prkg2, Ebf3, Med27, Abi3, Ppat, Prss35, Tmem38a, Cyp1b1, Gramd2b, Rbfox2,
Zfp661, Rab3b, Rab33b, Ppp1r26, Bbs4, Thsd4, Crtc3, C8g, Hs3st3b1, Cbarp, Cacna1g, Ctns, Clp1, Atp1a1, Mthfsd, Mrpl30, Leprot, Magi2, Cd6, Ttc24, Tom1l2, Gm43517, Erap1, Ptcd2, Vps53,
Elmod2, Fam161a, Nmrk1, Nfe2l1, Mapk1ip1l, Pop5, Micos10, Fam8a1, Dhx8, Lrba, Rsf1, Tbc1d16, Dclk2, Peak1, Derl1, Ctnnb1, BC049762, Mrps34, Ccdc148, Fam110d, Cetn4, Slx4, Gprc5c, Tyw3, Pms2,
Cdkl5, Vdac2, Adgrv1, Mmd2, Celf4, Fhl3, Mcfd2, Tsg101, Ddias, Ppp1r27, Kcnk15, Prxl2a, Atp5po, Sorbs2, Psmb10, Ormdl3, Trim3, Dtwd1, Rimkla, Hexim1, Commd2, Prr14, Klhl36, Glis1, Crcp,
Clk4, Polr1g, Psmg2, Katnip, Sox4, Coq2, Psmg1, Tulp1, Rnls, Cdc42bpg, Col4a2, Shank2, Cntnap5a, Ampd1, Bahcc1, Luc7l2, Abraxas2, Drc11, 4930558K02Rik, Bicral, Hspa5, Dhx34, Mt4, Grin2b, Pcdhgb7,
Cdadc1, Rgs3, Krt15, Rad51, Angpt1, Mpdu1, Nphp3, Dpy30, Fbrsl1, Otop3, Cped1, Trpm8, Psmd14, Ncam1, Ip6k3, Ccdc25, Pacrgl, Tnnt1, Brsk2, Fgf20, Anapc4, Slain2, Krr1, Camk2d, Rfesd,
Mrpl46, Wrap53, Dis3l2, Hspa13, Mlf2, Dnajc25, Ccdc177, Mrpl45, Parpbp, Kif5c, Dchs1, Cbfb, Txnip, Mlip, Tlr4, E2f6, Rae1, Ncoa7, Drc3, Hoxa7, Col27a1, Map2k7, Abcg8, Zbtb7c, Lrp8,
Lrif1, Eif5, Ctbp1, Hbegf, Rps6kb2, Rgs19, Lonp2, Tnik, Gm5464, Ifi27, Sdc1, Btbd7, Caskin2, Ppif, Dalrd3, Rrn3, Foxc2, Exo1, Styxl1, Flywch2, Fras1, Slc6a4, Dennd6b, Atp5f1b, Fkbp3,
Bag1, Eno1, Mindy1, Iigp1, Tnfaip8, Pdxk, Zfp791, Lima1, Mcm7, Tnnt3, Pecr, Xndc1, Pik3ca, Sc5d, Lrriq4, Lbh, Col25a1, Gtf3c6, Tspoap1, Gdi2, Misp, Tut7, Nav2, Cdc42bpb, Wnt7a,
Fam174c, Pdhx, Abhd4, Zfp532, Nt5c3b, Csnk2b, 2010315B03Rik, Scfd2, Selenos, Cdt1, Card10, Prr36, Ccdc17, Mtarc2, Sting1, Glis3, Mmachc, Fam229b, Ranbp2, Robo1, Hspa2, Krt9, Hmx1, Arl4d, Pfkfb4,
Hrob, Spin2c, Edaradd, Pak4, Osgin2, Dhx33, Tubgcp6, Vars1, Rpn2, Faah, Ngrn, Arhgap22, Stim1, Mfge8, Atl2, Fpgt, Evi5l, Zfp663, Ccdc93, Atg13, Ccser1, Cables1, Wrnip1, Mepce, Foxo1,
Gngt2, 4933402D24Rik, Dnaaf10, Cpeb3, Cep290, Pde4b, Mtrf1l, Drc8, Rbms2, Arvcf, Ppox, Fbxo11, Mpz, Chd9, Stag2, Cd2ap, Irf9, Nr6a1, Dctpp1, Otoa, Phf24, Cdc73, Sugct, Jmjd4, Spata7,
Stard7, Dkk1, Taf8, Slc9a3, Tbc1d22a, Arap1, Gm10845, Mettl27, Arf3, Serac1, Ostf1, Anxa3, Rbm4, Zc3h6, Rhog, Churc1, Relb, Ctxn2, Myo19, Ubxn11, Arhgef1, Ints6l, Sqle, Tulp2, Ints8,
Ebna1bp2, Ccdc141, Nrxn2, Morn2, Birc2, Ubn2, Dusp4, Ipcef1, Macroh2a2, Agbl2, Mkrn2os, Tex30, Ift54, Ap2a2, Naa20, Parp8, Ldb3, Vps26b, Itga2, Myl1, Tmed9, Ndufb7, Shpk, Phykpl, Eef1akmt2,
Mcf2l, Gmeb2, Ppid, Cwf19l2, Ptch1, Masp1, Actn1, A430033K04Rik, Arf6, Bltp3a, C2cd4b, Guk1, Gpx7, Pigk, Slc18a2, Nktr, Harbi1, Tor1b, Etv6, Rarb, Ndufb8, Frmd5, Bckdk, Ube2r2, Tubd1,
Apc, Gpr84, Dnaja3, Itsn2, Gbp4, Mcam, Tnfrsf22, Fam168a, Ube2e3, Exosc3, Klhl4, Hyi, Kctd20, Lrmda, Ttc28, Camsap2, Rhbdl2, Rpusd2, Parp6, Ddx56, Fbxo36, Ruvbl1, Trio, Arhgef39, Upf3b,
Rtl8b, Nop56, Pex1, Smad3, Nek1, Rpl8, Aldh16a1, BC034090, Elf1, Psmg3, Rbm12b2, Fance, Frem3, Fos, Clic1, Six2, Ugp2, Prdm4, Atp6ap1, Slc29a1, Cplx3, Tmem259, Isyna1, Lrig3, Vcf2,
Dhx37, Kmt2d, Limk1, Il15ra, H2ac8, Xrra1, Neurl1a, Rnf217, Commd7, Rad51ap2, Uevld, Acad11, Itpk1, Gan, Snapc1, Nudt9, Specc1l, Rpl30, Atpaf1, Osbpl11, Gstm2, Trhde, Slc6a9, Mamld1, Pex16,
Coasy, Septin11, Tnfsf11, Pvalb, Slitrk3, Gata3, Tfr2, Ccdc68, Wdr26, Esco1, Def8, Rnase4, H6pd, Fam149b, Taco1, Spire1, Zfp114, Perp, Tacc2, Syngr1, Plekha1, Pabpn1, Eml6, Rtf1, Lrig1,
Rad21, Trpm4, Fmo6, Pjvk, Hsp90aa1, Hdac8, Tmem237, Atp5mj, Ube2v1, Lyrm4, Fkbp10, Twf1, Timm22, Mturn, Shisa3, Tle3, Slc38a1, Atp2a1, Mlst8, Cpne9, Otud6b, Aste1, Lgr4, Il1r1, Pdyn,
Calml4, Hpgds, Cenpp, Entrep3, 5730596B20Rik, Itpkb, A930033H14Rik, Adarb1, Cacul1, Clpp, Ndn, Snx15, Mrpl20, Utp20, Mapre1, Zfp358, Rnf149, Gm11060, Amd1, Prss23, Nusap1, Rtn4rl2, Ift70a1, Tbc1d10a, Atp6v1c1,
Kctd19, Rwdd2a, Slc33a2, Zfp764l1, Abat, Ptrh1, Atg2b, Prkar1b, Slc44a3, Lmo3, Resf1, Polr3e, Adrm1, Oas1b, Gng8, Gpr176, Ech1, Cd63, Pde3b, Wdr76, Zfp386, Arfgef3, Sod3, Rnf181, Amz2,
Nol4, Usp29, Vps51, Zfp51, Mrpl21, Tent5b, Nop16, Tcap, Ttc14, Yrdc, Zfp612, Aptx, Timmdc1, Nde1, Pitpnm2, Aasdhppt, Mgat1, Sde2, Kif26b, Ube2d2a, Mpc2, Atf7ip, Trub2, Rap1gap, Mcat,
Smc6, Tpmt, Acsm3, Fgf21, Cpt1b, Cd59a, Cep250, Golph3, Aknad1, Mcc, Mdn1, Epo, Sra1, Cep41, Impact, Rxfp2, Virma, Gm4792, Sema4d, Cog2, Tk2, Col2a1, Zfp608, Arhgap36, Plcb2,
Ing2, Aadat, Timm44, Golim4, Acrbp, Akt3, Skic2, Zfp580, Mbip, Hspa12a, Dohh, Cytip, Ppfibp2, Ctnnbip1, Abce1, Gm21974, Rragc, Wbp2, Tns3, Supt7l, Fhl4, Tifab, Tpp1, Slc25a53, Zfp777,
Cog6, Polr2e, Actl6b, Prkcz, Fam20c, Tmem64, Adam12, Foxg1, Ahcyl1, Rbm47, Ppil4, Tubgcp5, Psmb3, Cdca7, Accs, Zfp14, Ap2b1, Pcbp3, Mthfr, Srpk1, 2010109A12Rik, Aqr, Chchd6, Ccdc146, Hmg20b,
Mfsd11, Rpl9, Bmal2, Zscan12, Cd151, Bspry, Kpnb1, Phf8, Zfp398, Gm9978, Zfp446, Zfp960, Bola3, Pitrm1, Dap3, Cd22, Cenpu, Wnt4, Vps4b, Txnrd3, Haus4, Gpd1l, Actr10, Pou2af1, Arl14ep,
Slc35b1, Irf2bp2, Slc35e4, Ppm1f, Tent4a, Rsad1, Stxbp1, Lasp1, Cds2, Micu1, Kpna1, Rangap1, Lmtk2, Rhd, Sema3f, Odad4, Dynlt5, Klhl7, Calcrl, Tlr1, Crispld2, Orai1, Mef2d, Atrip, Troap,
Med17, H2-DMb2, Stk39, Asphd1, Met, Nudt5, Chd6, Git1, Rnf112, Epb41l5, Pgm3, Tns2, Rpl26, Ube4a, Arhgef26, Ahdc1, Myo18a, Sema4g, Poli, Tfb2m, Nr3c2, Ncoa4, Nlgn1, Myorg, Fam227b,
Adamts5, Sec31a, Hdac6, Ap2a1, Kirrel3, Clec2m, Coro1a, Fam20b, Snrpd2, Cachd1, Mrps18c, Myocd, Ift46, Spon1, Lsr, Slit2, Uqcrc1, Adgrl1, Dedd, Taar2, Ccdc112, Nap1l1, Raver1, Zdhhc5, Acot1,
Rasl11a, Ifrd2, P2ry14, Hoxb7, Foxf1, Calr, Mdfi, Primpol, Fbxl9, Zfp174, Spcs2, Trim11, Eppin, Mtfr1l, Sprr2k, Scx, Nos3, Bmp2k, Misfa, Cdipt, Cpsf4, Lzts3, Slc25a12, Atg9a, Nkapd1,
Srprb, Rabep2, Isg20l2, Trappc14, Gm6133, Defb50, Zfp597, Smpdl3b, Tmem127, Esrrb, Slc22a5, Fgf9, Phkg2, Arfgap3, Rusc1, Prokr1, Rerg, Inpp5f, Snrk, Eif3i, Plekhm2, Mdm4, Sh2d3c, Prdm8, Zfp26,
Chac1, Srebf2, P3h4, Rgma, Camta2, Igfbp4, Map4k5, Sema5a, Sbno2, Polq, Bcam, Hmgxb4, Trdv1, Lig1, Thap12, Cpsf2, Six4, Cep295nl, Ptbp2, Phrf1, Hjv, Akain1, Pigu, Srfbp1, Ccdc83,
Foxb2, Syne4, Strip1, Baz1a, Sec16b, Jpt2, Inka1, Csnk2a2, Sec61b, Phf20, Pnpla2, Tcf12, Fam13a, Taf5l, Casp9, Ssbp2, Nelfa, Dpy19l1, Zfp558, Cdc25c, Mitd1, Otud5, Ndufa13, Alg14, Klhl14,
Cdc5l, Rnaseh2b, Pheta2, Aire, Zfp599, Ehf, Glt28d2, Ccnb2, Sowahc, Ypel4, Ngdn, Gpr173, Rgl1, Zfp58, Stk35, Ubxn2a, Ndufa10, Smim14, Elp4, Syngr2, Tmem203, Tmem178, Clhc1, Tspan13, Drc2,
Zfpm1, Bcl7c, Arid4b, Dcaf11, Comtd1, Gosr2, Niban1, Cited2, Hsd17b12, Plin2, Saraf, Amdhd2, Nphp4, Arhgap42, Spata6, Slc16a6, Acer3, Chchd5, Nsg2, Atp6v1g1, Dpp9, Nradd, Spart, Faf2, Adgb,
Atat1, Afap1l1, Zfp882, Large2, Cspg4b, Pikfyve, Brcc3, Or12k7, Rbbp6, Ap4m1, Znhit3, Ranbp6, Fbxo16, Nos1, Miga2, Hells, Zzz3, Dhrs13, Pkn3, Bche, Znhit1, Necap2, Kif14, Snrnp70, Ndufb6,
Eef1akmt1, Per3, Lrrc57, Ubac2, Slc22a15, Slc10a7, Cip2a, Nlrx1, Mfn1, Dab2, Vangl1, Scube1, Bmp8a, Slitrk5, Crot, Lrpap1, Cant1, Sergef, Npy, Gabrr2, Map3k2, Slc25a3, Spice1, Dab2ip, Fbxo48,
Exoc1, Ccdc18, Ddn, Aig1, Crtac1, Bud31, Vill, Uba3, Fstl5, Cggbp1, Slc41a3, Apom, Apc2, Sub1, Rps6kc1, Map3k7cl, Sh3rf3, Cdiptos, Tbc1d8, Gbp10, Pth1r, Adamts20, Nup43, Ogfrl1, Cdon,
Gen1, Pnpt1, Synpr, Pip4p2, Hif3a, Tmsb10, Ift56, Tmem11, Klc4, Fbxw10, Cpd, Cyth3, Selenop, Sem1, Atg101, Tgfb1i1, Pgap4, Chchd3, Sphkap, Nfia, Iba57, Ly75, Slc7a5, Tspan11, Rps13,
Rasgrp2, Qsox2, Acox2, Fnbp4, Satb2, Pctp, Tmem52, Crls1, Myzap, Adcyap1r1, Ccdc117, Dhodh, Loxhd1, Supt4a, Itga6, Tmem176b, Afap1, Nfkb1, Ttll11, Ror1, Zdhhc17, Fam161b, Tmed5, Rnf123, Cyp27a1,
Fam32a, Mak, Guf1, Erbb2, Hus1, Ninj2, Flad1, Thop1, Gbp7, Eci3, Tpgs1, Scand1, Ccdc63, Rnf216, Hdhd2, Tlcd2, Mybpc2, Pes1, Vav3, Comt, Tcea1, Wdr4, Cops6, Mfsd8, Rims4,
Rbm43, Sec61bl, Rbm15b, Rad51d, Acat2, Ippk, Grn, Rab11fip5, Sdk2, Cacybp, Phactr3, Ewsr1, Ddah1, Acad10, Selenot, Crybg1, Ube2o, Uvssa, Ppm1j, Mgrn1, Klhl2, Xrcc4, Unc45a, Aldh3b2, C2cd5,
Immp1l, Aff1, Topbp1, Slc35d2, Ddx18, Mtbp, Piwil1, Nagpa, Spns2, Gorasp2, A2ml1, Zfr, Top1mt, Arhgef28, Spock1, Nufip1, Ier5l, Acp3, E2f4, Trim32, Rngtt, Zfp706, Gabrb3, Zfp786, Mtus2,
Zfp85, Hmbs, Tdrp, Fzd1, Tafa2, Lmtk3, Ybx2, Gclm, Tut4, Epha5, Gmpr2, Ddost, Zhx3, Plcg1, Hsd3b7, Tmem164, St3gal3, Sdhaf3, Sulf2, Sema4a, Nckap1, Scn5a, Tbc1d17, Setbp1, Msto1,
Slc6a19, Otop2, Brk1, Pigc, Rnf115, Naa40, Larp6, Txndc2, Kcnk2, Osbpl1a, Fkbp11, Eif4h, 1110004F10Rik, Rbm12b1, Uqcc6, Gusb, Reps2, Mmab, Hydin, Pten, Sema6a, Exosc1, Dclk1, Ap3b1, Exph5,
Insr, Clcc1, Pef1, Pdzd8, Micall2, Tusc2, Supv3l1, Gm5475, Aspa, Zfyve1, Clec4a1, Abhd18, Mib2, Btg3, Bnc2, Tox4, Fbxl5, Nol8, Pitx3, Oas1e, Dclre1a, Ipo8, Phldb2, Eif2b4, Tcn2,
Slc25a44, Ndfip2, Nle1, Arfip2, Pcca, Tsku, Pou2af3, Foxp4, Enoph1, Fmr1, Pdk3, Rbm33, Tmed2, Azi2, Sod2, Gm5447, Traf7, Tsen2, Ccdc66, Zfp382, Zpbp2, Arrdc1, Tiparp, Cdca2, Zfp712,
Tmem43, Ppp6r3, Ptpn23, Trpc1, Hsf2, Myl12b, Mon1a, Atxn7l2, Zfp771, Hoxc10, Dock11, Elac2, Focad, Myl4, Otub2, Kif20b, E2f7, Stag1, Traf1, Catip, Zfp362, 2610318N02Rik, Pou3f4, Mpeg1, Exd1,
Ttbk2, Gm4131, Gorasp1, Rnf7, Ppp1r1b, Pcyt2, Rbsn, Scarb1, Pcif1, Slc38a10, Dennd4c, Ppp4r4, Dgkh, Zfp622, Lrch1, Hnrnpdl, AU040320, H2ac11, Clcn5, Mcm2, C2cd2, Arrdc4, Slc35b2, H2-Q4, Mrpl49,
Mt1, Megf11, Fam174b, Dlgap5, Ank1, Washc1, Opa1, Mettl24, Macroh2a1, Lmo1, Adra1d, Hsph1, Nkiras2, Pom121, Zkscan1, Sephs1, Zfp952, Nudt12, Cox7a2l, Spdye4b, Tle1, Zfp970, Nprl2, Trim14, Elk4,
Tmem165, Nsd2, Zfp300, Nudt18, Mrps33, Rps23, Scaf4, Polr2k, Slc24a3, Adipor2, Cfap74, Atxn7l1, Mtcp1, Cavin1, Nuf2, Tpd52l1, B3gat3, Lrp12, Asxl2, H2bc27, Tchp, Ube2d3, Fam81a, Psmd9, Vit,
Zfp41, Calb2, Abcf2, Ppfibp1, Itsn1, Cabp1, Myo1b, Tgtp1, Spag4, Cnot11, Ccin, Dram1, Retreg3, Ctnnd1, Myo3b, Serpinc1, Mrpl13, Madd, Timp1, Tango6, Gnb2, Zkscan17, Sectm1b, Rhobtb3, Ankrd65,
Eef1akmt3, Mst1r, Pnma8a, Fip1l1, Prkd3, Ro60, Rad23a, Raph1, Kpna6, Haus5, Zfp119a, Gas7, Iscu, Crisp2, Knl1, Nrxn3, Pdrg1, Ift122, Ykt6, Acbd4, Nemp1, Dand5, Lrrc61, Cfap300, Arhgap11a,
Them4, Adar, Aldh9a1, Arhgef2, Naxd, Shisa9, Hgfac, Entpd1, Rnf20, Dpp7, Patz1, Bmp6, Mapk1, Wdtc1, Mrps2, Clec12a, Got2, Rft1, Dnah10, Rpl27, Tmem45a, Gla, Ppm1h, Naxe, Hpn,
Sgip1, Sh3yl1, Cask, Pdia5, Npr1, Tspear, Nrsn1, Mast1, Ttc19, Fcf1, Akap13, Ppp1r9b, Cpt1a, Zfp764, Ncbp3, Aifm2, Eif1a, Ark2c, Smdt1, Akap7, Slc6a8, Frg1, Mipep, Ido2, Fbxo46,
Pum1, Plaat3, Tcf23, Txlnb, Inhca, Ccng2, Aggf1, Bphl, Lrrc40, Dyrk1b, Dtx2, Pde4a, Polr1d, Umad1, Clec1b, Sdhaf2, H2bc22, Suz12, Wdfy1, Rb1, Cryl1, Gcsh, Abhd12, Thap4, Scd2,
Flcn, Acot2, Wfs1, Rpl36, Bbs9, H2ax, H2ac20, Snx17, Slco5a1, Uck2, Bloc1s6, Gabarap, Stard9, Akap10, Braf, Ing5, Mmp16, Hdx, Eif5a, Cd82, Dicer1, Ogg1, Rab10, Dnm1, Trgv7,
Rbm24, Zfp280b, Rnf2, Mrpl42, Zfp101, Asb7, Uros, Fbxl19, Drd4, Pla2g3, Lrtm1, Top3b, Rfwd3, Fdps, Mrps30, Rbak, Gpr137c, Erbin, Adss2, Phpt1, Armcx1, Napa, Thap3, Nme6, Ppme1,
Nelfe, Art5, Fbxw5, Sh2b3, Ferry3, Trpm5, Tlk2, Ezh1, Pgghg, Bmpr1a, Tfdp2, Umod, Nop10, Prdm15, Rpl37a, Adamts6, Sirt1, Stat5a, Pla2g4e, Kif2a, Fam171a2, Zup1, Arl8b, Tbcd, Cwc22,
Eri3, Ptchd3, Dlg1, Vma22, Mrps21, Tgfa, Ankle2, Mtmr1, Ttll5, Bcorl1, Eif4a1, Mmgt1, Synj1, Tjp1, Gtf2e2, Cercam, Hsp90ab1, Insyn2a, 2610021A01Rik, Traf2, Creb5, Dll3, Cwc27, Tpt1, Taf3,
Or4c35, Kansl1, Zdhhc3, Fmc1, Tusc3, Trim23, Alg10, Dgkq, Ccdc77, Lpcat3, Abhd15, Dda1, Zfp943, Lpar6, Mydgf, Hycc2, Arhgef15, Adam19, Lars2, Tekt1, Eps15l1, Wnt5a, Ttc39b, Uqcrh, Gm5111,
Megf8, Rab3gap1, Atic, Papola, Chsy1, Gemin8, Txn2, Pde6d, Agpat5, Cilp, B9d1, Cnep1r1, Osbpl2, Plekhg6, Zfp113, Dazap1, Tcirg1, Slc38a12, Radil, Pax5, Zfp623, Map2k2, Cdk11b, Tgfbr2, Pum3,
Scn2a, Ung, Gfm2, Gtse1, Prdm10, Tshz1, Steap3, Ints12, Tapbp, Rer1, Ccdc9, Spr, Mtmr7, Tcerg1, Anapc10, Tmem161a, Stoml2, Apbb1ip, Ermp1, Zdhhc12, Ttf1, Dnm2, Glra1, Sp4, Zfp207,
Acadm, Ulk2, Gabpb1, Cep44, Zfp704, Afg2a, Tiam1, Podxl, Acot8, Zfat, Atp8b2, Ddx59, Cracdl, Srpra, H60b, Agrn, Lias, Odf2, Map3k14, Orc5, Nup35, Mmp15, Uqcrq, Trim16, Gabbr1,
Nherf4, H2bc18, Bicdl1, Ccdc92b, Usb1, Pmp22, Mrpl33, Marcks, Mgp, Snx18, Ect2, Dhrs7b, Fem1b, Paip2b, Atg7, Lrrk2, Gm5444, Ddx39b, Snx19, Gpat3, Ubald1, Glt8d1, Fkbp2, Fam50a, Mbd2,
Skap2, Zfp729a, Hmox2, Ephb6, Nr2f1, Kif16b, Praf2, Defb5, Adamts8, Nid2, Zdhhc2, Add1, Naga, Cldn11, Mid2, Duox2, Cisd2, Map4, Slc5a9, Lsp1, Myo1h, Man2a1, Ankrd29, Edn3, Adgrl4,
Bnip3l, Ankmy1, Prss56, Pde7a, Wdr55, Cxcl1, Gstp1, Trib2, Stpg4, Rnf113a1, Bhlhe40, Hs6st3, Nipal1, Gnpnat1, Tlx3, Pdk2, H2-Ab1, Ankib1, Tmem240, Dnaaf5, Lars1, Slc2a5, Nadsyn1, M6pr, Vma12,
Zbtb7b, Zfp395, Ltbp1, H13, Slc5a6, Tle4, Snx30, Zfp750, Maged1, Raver2, Epc1, Rnf169, Ankrd42, Zbtb6, Atp8a1, Pmm1, Mier1, Ramac, Eif3m, Ak6, Pan3, Rbm34, Bud13, Washc4, Pgk1,
Mcm3, Gadd45a, Wars2, Atp6v0d2, Fam151a, Efna1, Rtn4, Sorcs2, Bcor, Phka1, Urod, Tle5, Pop4, Golph3l, Zcchc12, Uggt1, Ints14, Tle2, Nanp, Fam204a, Appl1, Paf1, Cnih4, Elovl5, Slc17a5,
Tmem39b, Hdgfl2, Rbpj, Pigt, Spata33, Tspan10, Fign, Phf21a, Nt5c, Stoml1, Wfikkn1, Slx4ip, Chrnd, Tecpr2, Tmprss6, Meaf6, Lsm6, Sec22a, Thyn1, Zfp1, Pla2g4a, Timm10b, Adgrd1, Meis2, Srsf4,
Ptpn5, Coq9, Gramd4, 4933415A04Rik, Ccser2, Pakap, Shisa4, Faxdc2, Gas2, Top3a, Stc1, Pir, Agl, Atrnl1, Lims1, Il1rapl1, Sh3pxd2a, Fam193a, Dok1, Cep128, Ccdc13, Rac3, Acbd3, Tmem44, Alyref2,
Atg5, Usp10, Setmar, Tph2, Vps25, Rad23b, Hspbap1, Usp39, Cdc14b, Zfp810, Nme1, Smyd2, Sec14l5, Dele1, Serpina3a, Vps13d, Swap70, Iqcg, Cend1, Samd14, Gdpd2, Rdh11, Selenbp2, Gpha2, Zfp507
